# BIOCARTA_NFAT_PATHWAY

Organism: Homo sapiens
Source: MSigDB 2026.2.Hs, BioCarta pathways

NFAT and Hypertrophy of the heart (Transcription in the broken heart). Hypertrophy associated with both hypertension and obstruction to ventricular outflow leads to pathologic cardiac growth and it is associated with increase morbidity and mortality. Symptomatic ventricular disease takes a growing toll on the health of nations. As other cardiovascular diseases such as stroke and myocardial infraction are in decline as causes of mortality, the heart failure problem becomes increasingly urgent. Congenital heart defects occur in 1% of live births and fetal heart malformations are implicated in many pregnancies that end in still-birth or spontaneous abortion. The current paradigm suggests that the heart adapts to excess of hemodynamic loading by compensatory hypertrophy, which under condition of persistent stress, over time evolves into dysfunction and myocardial failure. There is considerable evidence that direct effects of increased mechanical stress are sensed within the ventricular wall and that signals critical for the generation of growth responses. Despite compelling statistics we still do not understand biochemically why heart defects are so prevalent. A single transcriptional regulator initially associated with the activation of the T-cells

Members (51):
ACTA1 AGT AKT1 CALM1 CALM2 CALM3 CALR CAMK1 CAMK1G CAMK4 CREBBP CSNK1A1 CTF1 EDN1 ELSPBP1 F2 FGF2 GATA4 GSK3B HAND1 HAND2 HBEGF HRAS IGF1 MAP2K1
MAPK1 MAPK14 MAPK3 MAPK8 MEF2C MYH2 NFATC1 NFATC2 NFATC3 NFATC4 NKX2-5 NPPA PIK3CA PIK3CG PIK3R1 PPP3CA PPP3CB PPP3CC PRKACB PRKACG PRKAR1A PRKAR1B PRKAR2A PRKAR2B RAF1
RPS6KB1
